Disease: Sinus Histiocytosis
Species: Rattus norvegicus
Database: Rat Genome Database disease ontology annotations
Description: Benign, non-Langerhans-cell, histiocytic proliferative disorder that primarily affects the lymph nodes. It is often referred to as sinus histiocytosis with massive lymphadenopathy.
Identifier: DOID:9001904
Synonyms: Destombes Rosai Dorfman Syndrome; Rosai Dorfman Disease; Sinus Histiocytoses; Sinus Histiocytosis with Massive Lymphadenopathy
Parent terms: is a non-Langerhans-cell histiocytosis
Child terms with annotated genes: histiocytosis-lymphadenopathy plus syndrome (1)
Evidence codes: ISO sequence orthology

Genes annotated directly (2):
- Nras (NRAS proto-oncogene, GTPase): ISO from ClinVar PMID:25741868
- Slc29a3 (solute carrier family 29 member 3): ISO from CTD PMID:20140240
